Kinase: PDK1/Pdpk1
Species: Mus musculus
Database: PTMsigDB
Category: kinase substrate sites curated by PhosphoSitePlus

Substrates and sites (4):
- Prkaca (protein kinase, cAMP dependent, catalytic, alpha): T198
- Akt1 (Akt serine/threonine kinase 1): T308
- Pdpk1 (3-phosphoinositide dependent protein kinase 1): S399; S244; T516
- Rps6ka3 (ribosomal protein S6 kinase A3): S369; T577; S227; S386
